Organism: Rattus norvegicus
Source: PathWhiz, Enrichment Map gene sets
Note: members projected from human orthologs

Genes (29):
- Blnk (B-cell linker)
- Btk (Bruton tyrosine kinase)
- Cd79b (CD79b molecule)
- Elk1 (ETS transcription factor ELK1)
- Fos (Fos proto-oncogene, AP-1 transcription factor subunit)
- Grb2 (growth factor receptor bound protein 2)
- Hras (HRas proto-oncogene, GTPase)
- Jun (Jun proto-oncogene, AP-1 transcription factor subunit)
- Lyn (LYN proto-oncogene, Src family tyrosine kinase)
- Map2k1 (mitogen activated protein kinase kinase 1)
- Map3k1 (mitogen-activated protein kinase kinase kinase 1)
- Mapk3 (mitogen activated protein kinase 3)
- Mapk8 (mitogen-activated protein kinase 8)
- Nfatc2 (nuclear factor of activated T-cells 2)
- Nfatc3 (nuclear factor of activated T-cells 3)
- Nfatc4 (nuclear factor of activated T-cells 4)
- Orai1 (ORAI calcium release-activated calcium modulator 1)
- Plcg1 (phospholipase C, gamma 1)
- Ppp3ca (protein phosphatase 3 catalytic subunit alpha)
- Ppp3cb (protein phosphatase 3 catalytic subunit beta)
- Ppp3cc (protein phosphatase 3 catalytic subunit gamma)
- Prkca (protein kinase C, alpha)
- Prkcb (protein kinase C, beta)
- Rac1 (Rac family small GTPase 1)
- Raf1 (Raf-1 proto-oncogene, serine/threonine kinase)
- Shc1 (SHC adaptor protein 1)
- Sos1 (SOS Ras/Rac guanine nucleotide exchange factor 1)
- Syk (spleen associated tyrosine kinase)
- Vav1 (vav guanine nucleotide exchange factor 1)

Pathway: BCR Signaling Pathway
Identifier: PW070885
